Set: PMC2761207__F1
Species: Homo sapiens
Database: Harmonizome dataset PFOCR Pathway Figure Associations 2023
Description: Major pathway of the conversion of propionyl-CoA into succinyl-CoA in human cells (Pathway Figure Optical Character Recognition, )
Study: PMC2761207
Link: https://pfocr.wikipathways.org/figures/PMC2761207__F1.html
Set type: pathway

Genes (8):
- MMUT (methylmalonyl-CoA mutase)
- MMAB (metabolism of cobalamin associated B)
- MMAA (metabolism of cobalamin associated A)
- PCCA (propionyl-CoA carboxylase subunit alpha)
- PCCB (propionyl-CoA carboxylase subunit beta)
- MCEE (methylmalonyl-CoA epimerase)
- MMACHC (metabolism of cobalamin associated C)
- CBL (Cbl proto-oncogene)
